Organism: Mus musculus (genes given as human orthologs)
Source: Harmonizome dataset MPO Gene-Phenotype Associations
Set type: phenotype
Association: gene-phenotype associations from phenotyping studies of knockout mice
Measurement: association by various assays depending on phenotype

Genes (35):
ABHD5, AHR, B4GALT1, CDSN, CTSV, DSG4, ERCC2, ERCC3, FGFR2, FLG, HR, IL22, IL36RN, ITGB2, KRT1, KRT10, KRT9, LAMC2, LBR, MTA2, NFKBIA, NFKBIZ, PKP3, PSTPIP2, RELB,
SCD, SHARPIN, SPINK5, ST14, STAT6, TMEM79, TP63, TTC7A, UROS, XPA

Gene set: epidermis stratum spinosum hyperplasia
overdevelopment or increased size, usually due an increased number of cells, of the layer of polyhedral cells in the epidermis; shrinkage and adhesion of these cells gives a spiny or prickly appearance (Mammalian Phenotype Ontology, MP_0009611)
Link: http://www.informatics.jax.org/searches/Phat.cgi?id=MP:0009611
